single-strand break-containing DNA binding
Drosophila melanogaster, Gene Ontology annotations

Binding to damaged DNA containing single-strand breaks (SSBs).

Identifier: GO:1990165
Synonyms: single-strand break-containing damaged DNA binding; SSB-containing DNA binding
Parent terms: is a damaged DNA binding
Aspect: molecular function
Evidence codes: IBA biological aspect of ancestor

Genes annotated directly (1):
- Aptx (aprataxin): enables, IBA
